flavin prenyltransferase activity
Escherichia coli K-12, Gene Ontology annotations

Catalysis of the reaction: dimethylallyl phosphate + FMNH2 = phosphate + prenyl-FMNH2.

Identifier: GO:0106141
Parent terms: is a prenyltransferase activity
Aspect: molecular function
Evidence codes: IDA direct assay; IEA electronic annotation; IMP mutant phenotype

Genes annotated directly (1):
- ubiX (flavin prenyltransferase): enables, IMP PMID:25647642; IDA PMID:26083754; IEA
